# Retinal Rod Cell Differentiation (GO:0060221)

Organism: Homo sapiens
Source: Enrichr library GO Biological Process 2026
Set type: genes annotated to a Gene Ontology biological process
Resource: http://www.geneontology.org/

Genes (10):
RP1 SOX9 SOX8 SAMD11 SAMD7 RPGRIP1 RORB RPGRIP1L BBS4 NRL
